Organism: Rattus norvegicus
Source: Rat Genome Database Pathway Ontology annotations
Evidence codes: ISO sequence orthology

Genes annotated directly: ISO from SMPDB (59):
Itpr1 Prkaca Sntb1 Tpm2 Tnni2 Cacnb1 Atp1b3 Kcnj2 Atp1a3 Tnnt1 Tnnc2 Tnnt2 Pln Snta1 Tnnt3 Kcnj5 Kcne2 Kcnj3 Hcn4 Sntb2 Fxyd2 Atp2a2 Kcne1 Mylk Prkar1a
Calm1 Chrm2 Kcnip2 Kcna5 Abcc9 Cacna1h Atp1b2 Atp1a2 Agtr1a Kcnd3 Abcc8 Plcb1 Kcnj11 Tnnc1 Ryr2 Atp1a1 Kcnq1 Cacna2d2 Tnni1 Cacna1g Scn5a Kcnj8 Atp1b1 Kcnk1 Atp1b4
Atp1a4 Adrb1 Tnni3 Cacna1c Tpm1 Dlg1 Kcnj4 Kcnh2 Slc8a1

Pathway: penbutolol pharmacodynamics pathway
The pathway of penbutolol-target interaction and of the biochemical or physiological responses to drug. The drug is non-selective blocker of adrenergic receptor beta. Genetic variations can cause differences in the response of the organism to the drug.
Identifier: PW:0002239
Parent terms: is a penbutolol drug pathway
